Organism: Homo sapiens
Source: Enrichr library Jensen COMPARTMENTS
Set type: proteins located in a subcellular compartment
Resource: http://compartments.jensenlab.org/

Genes (16):
AGO1, CALCRL, CLEC1B, CUL4B, DCLK3, DICER1, EIF4EBP1, H2BC21, KLRB1, PRNP, RAMP2, RPS6KB1, SLC26A3, STC1, SUV39H1, TSC2

Gene set: Cul4B-RING E3 ubiquitin ligase complex
